RNA-binding protein and cell line: NCBP2 K562
Species: Homo sapiens
Database: ENCODE eCLIP, as collected in the RBP Gene Set Collection v1.0
Content: genes whose RNA carries reproducible eCLIP peaks of the protein in the named cell line

Bound RNAs (150):
- INTS1 (integrator complex subunit 1)
- IFT43 (intraflagellar transport 43)
- GOLGA4 (golgin A4)
- CKAP5 (cytoskeleton associated protein 5)
- C1S (complement C1s)
- GRAP2 (GRB2 related adaptor protein 2)
- NCAPG (non-SMC condensin I complex subunit G)
- FCGBP (Fc gamma binding protein)
- ZNF595 (zinc finger protein 595)
- HAGH (hydroxyacylglutathione hydrolase)
- UBE2K (ubiquitin conjugating enzyme E2 K)
- TRIP10 (thyroid hormone receptor interactor 10)
- TMEM259 (transmembrane protein 259)
- RAD54L (RAD54 like)
- CCDC146 (coiled-coil domain containing 146)
- PSMA1 (proteasome 20S subunit alpha 1)
- CREBBP (CREB binding lysine acetyltransferase)
- PIGV (phosphatidylinositol glycan anchor biosynthesis class V)
- USP54 (ubiquitin specific peptidase 54)
- MIR210 (microRNA 210)
- DPF2 (double PHD fingers 2)
- BSG (basigin (Ok blood group))
- RUNX1 (RUNX family transcription factor 1)
- PCBP3 (poly(rC) binding protein 3)
- KCNJ6-AS1 (KCNJ6 antisense RNA 1)
- TECPR2 (tectonin beta-propeller repeat containing 2)
- RIT1 (Ras like without CAAX 1)
- RPS6 (ribosomal protein S6)
- TNXB (tenascin XB)
- RTN3 (reticulon 3)
- PEX3 (peroxisomal biogenesis factor 3)
- KCNB1 (potassium voltage-gated channel subfamily B member 1)
- HIRA (histone cell cycle regulator)
- PGGHG (protein-glucosylgalactosylhydroxylysine glucosidase)
- H2AC8 (H2A clustered histone 8)
- B3GALNT2 (beta-1,3-N-acetylgalactosaminyltransferase 2)
- REST (RE1 silencing transcription factor)
- DGCR8 (DGCR8 microprocessor complex subunit)
- EHBP1 (EH domain binding protein 1)
- RPS6KA2 (ribosomal protein S6 kinase A2)
- MAPK8IP3 (mitogen-activated protein kinase 8 interacting protein 3)
- PNMA3 (PNMA family member 3)
- EIF4G3 (eukaryotic translation initiation factor 4 gamma 3)
- SPRYD7P1 (SPRY domain containing 7 pseudogene 1)
- HOOK2 (hook microtubule tethering protein 2)
- OSBPL8 (oxysterol binding protein like 8)
- TOGARAM2 (TOG array regulator of axonemal microtubules 2)
- KLF3 (KLF transcription factor 3)
- KDM7A (lysine demethylase 7A)
- NAV1 (neuron navigator 1)
- GATAD2B (GATA zinc finger domain containing 2B)
- PIGL (phosphatidylinositol glycan anchor biosynthesis class L)
- HBG2 (hemoglobin subunit gamma 2)
- PPIE (peptidylprolyl isomerase E)
- NPAS3 (neuronal PAS domain protein 3)
- NUP153 (nucleoporin 153)
- TAOK2 (TAO kinase 2)
- GABRG3 (gamma-aminobutyric acid type A receptor subunit gamma3)
- LINC02642 (long independently transcribed non-coding RNA 2642)
- PAK4 (p21 (RAC1) activated kinase 4)
- GPC5 (glypican 5)
- GPX4 (glutathione peroxidase 4)
- ZFYVE9 (zinc finger FYVE-type containing 9)
- KLHL20 (kelch like family member 20)
- TNFRSF8 (TNF receptor superfamily member 8)
- ITGA6 (integrin subunit alpha 6)
- DENND4B (DENN domain containing 4B)
- CRACD (capping protein inhibiting regulator of actin dynamics)
- FBRS (fibrosin)
- HBE1 (hemoglobin subunit epsilon 1)
- UQCR11 (ubiquinol-cytochrome c reductase, complex III subunit XI)
- MYLIP (myosin regulatory light chain interacting protein)
- C22orf39 (chromosome 22 open reading frame 39)
- TRAPPC9 (trafficking protein particle complex subunit 9)
- ILRUN (inflammation and lipid regulator with UBA-like and NBR1-like domains)
- GSE1 (Gse1 coiled-coil protein)
- C1QTNF12 (C1q and TNF related 12)
- ZBTB35 (zinc finger and BTB domain containing 35)
- ZNF708 (zinc finger protein 708)
- TXNRD2 (thioredoxin reductase 2)
- CTNNB1 (catenin beta 1)
- FRAS1 (Fraser extracellular matrix complex subunit 1)
- CRAT37 (cervical cancer-associated transcript 37)
- TBC1D14 (TBC1 domain family member 14)
- EXOSC10-AS1 (EXOSC10 antisense RNA 1)
- MUC4 (mucin 4, cell surface associated)
- CEP70 (centrosomal protein 70)
- CNBD1 (cyclic nucleotide binding domain containing 1)
- SNAPC3 (small nuclear RNA activating complex polypeptide 3)
- CARM1 (coactivator associated arginine methyltransferase 1)
- METTL2B (methyltransferase 2B, tRNA N3-cytidine)
- CIRBP (cold inducible RNA binding protein)
- LINC02661 (long independently transcribed non-coding RNA 2661)
- RPL7L1P16 (RPL7L1 pseudogene 16)
- MYO3B (myosin IIIB)
- DTX2P1-UPK3BP1-PMS2P11 (DTX2P1-UPK3BP1-PMS2P11 readthrough, transcribed pseudogene)
- WIZ (WIZ zinc finger)
- MIR4435-2HG (MIR4435-2 host gene)
- RNU6-9 (RNA, U6 small nuclear 9)
- H2AC6 (H2A clustered histone 6)
- PDE4B (phosphodiesterase 4B)
- ANKRD36B (ankyrin repeat domain 36B)
- VAT1 (vesicle amine transport 1)
- SMG1 (SMG1 nonsense mediated mRNA decay associated PI3K related kinase)
- CNOT10 (CCR4-NOT transcription complex subunit 10)
- TAF3 (TATA-box binding protein associated factor 3)
- WASF2 (WASP family member 2)
- TIAM2 (TIAM Rac1 associated GEF 2)
- MIR210HG (MIR210 host gene)
- LONP1 (lon peptidase 1, mitochondrial)
- SMG6 (SMG6 nonsense mediated mRNA decay factor)
- KCNQ4 (potassium voltage-gated channel subfamily Q member 4)
- DPP8 (dipeptidyl peptidase 8)
- LHFPL3 (LHFPL tetraspan subfamily member 3)
- EBF3 (EBF transcription factor 3)
- DAZAP1 (DAZ associated protein 1)
- IMMP2L (inner mitochondrial membrane peptidase subunit 2)
- ATOH8 (atonal bHLH transcription factor 8)
- GNG12-AS1 (GNG12, DIRAS3 and WLS antisense RNA 1)
- MELTF (melanotransferrin)
- MAML3 (mastermind like transcriptional coactivator 3)
- OAZ1 (ornithine decarboxylase antizyme 1)
- TET3 (tet methylcytosine dioxygenase 3)
- LDHC (lactate dehydrogenase C)
- FBXO8 (F-box protein 8)
- IGF2BP2 (insulin like growth factor 2 mRNA binding protein 2)
- UBE2J2 (ubiquitin conjugating enzyme E2 J2)
- TCF12 (transcription factor 12)
- PRR12 (proline rich 12)
- GPCPD1 (glycerophosphocholine phosphodiesterase 1)
- OPRD1 (opioid receptor delta 1)
- STPG4 (sperm-tail PG-rich repeat containing 4)
- EDEM3 (ER degradation enhancing alpha-mannosidase like protein 3)
- NOL10 (nucleolar protein 10)
- ZNF185 (zinc finger protein 185 with LIM domain)
- KIF22 (kinesin family member 22)
- RAB11FIP3 (RAB11 family interacting protein 3)
- PIEZO1 (piezo type mechanosensitive ion channel component 1 (Er blood group))
- SYTL2 (synaptotagmin like 2)
- RIOK1 (RIO kinase 1)
- PDPK1 (3-phosphoinositide dependent protein kinase 1)
- TTC7A (tetratricopeptide repeat domain 7A)
- NFATC2IP (nuclear factor of activated T cells 2 interacting protein)
- OXSR1 (oxidative stress responsive kinase 1)
- PPP4R1 (protein phosphatase 4 regulatory subunit 1)
- DIP2C (DIP2 acetate--CoA ligase C (putative))
- RBM39 (RNA binding motif protein 39)
- UIMC1 (ubiquitin interaction motif containing 1)
- ARHGAP29-AS1 (ARHGAP29 antisense RNA 1)
- VWA3B (von Willebrand factor A domain containing 3B)
